Organism: Gallus gallus
Source: Gene Ontology annotations
Aspect: biological process
Evidence codes: IEA electronic annotation

Genes annotated directly (1):
- PRKAA2 (protein kinase AMP-activated catalytic subunit alpha 2): involved in, IEA

GO term: negative regulation of hepatocyte apoptotic process
Any process that stops, prevents or reduces the frequency, rate or extent of hepatocyte apoptotic process.
Identifier: GO:1903944
Synonyms: down regulation of hepatocyte apoptotic process; down-regulation of hepatocyte apoptotic process; downregulation of hepatocyte apoptotic process
Parent terms: is a regulation of hepatocyte apoptotic process; is a negative regulation of epithelial cell apoptotic process
Regulates: negatively regulates hepatocyte apoptotic process
